microRNA set: prostaglandin production involved in inflammatory response (GO:0002539)
Species: Mus musculus
Database: miEAA, GO Annotations indirect mature

microRNAs (1):
mmu-miR-124-3p
